GO term: cis-regulatory region sequence-specific DNA binding
Species: Mus musculus
Database: Gene Ontology annotations
Description: Binding to a specific upstream regulatory DNA sequence (transcription factor recognition sequence or binding site, located in cis relative to the transcription start site (i.e., on the same strand of DNA) of a gene transcribed by some RNA polymerase. Cis-regulatory sites are often referred to as a sequence motifs, enhancers, or silencers.
Identifier: GO:0000987
Parent terms: is a transcription cis-regulatory region binding
Child terms with annotated genes: RNA polymerase II cis-regulatory region sequence-specific DNA binding (994); RNA polymerase III cis-regulatory region sequence-specific DNA binding (8)
Aspect: molecular function
Further genes annotated only to more specific terms: 926
Evidence codes: IBA biological aspect of ancestor; IDA direct assay; IEA electronic annotation; IMP mutant phenotype; IPI physical interaction; ISO sequence orthology; ISS sequence or structural similarity; TAS traceable author statement

Genes annotated directly (68):
- Sp3 (trans-acting transcription factor 3): enables, IDA (has input Tert) PMID:15511642; IDA (has input Dmd) PMID:19943855
- Gata5 (GATA binding protein 5): enables, IDA PMID:20855530
- Nfkbiz (nuclear factor of kappa light polypeptide gene enhancer in B cells inhibitor, zeta): enables, IDA PMID:24948478
- Esrrb (estrogen related receptor, beta): enables, IDA PMID:23508100; IDA PMID:26206133
- Myod1 (myogenic differentiation 1): enables, IDA (has input Barx2) PMID:12486129; IDA PMID:19121967
- Hnf1b (HNF1 homeobox B): enables, IDA PMID:14570708; IDA (has input Pkhd1) PMID:15067314; IDA PMID:16274963; IDA PMID:1685988; 1 more
- Pou5f1 (POU domain, class 5, transcription factor 1): enables, IDA PMID:23495099
- Nkx2-2 (NK2 homeobox 2): enables, IDA PMID:19759004
- Mesp1 (mesoderm posterior 1): enables, IDA PMID:18593560
- Smc3 (structural maintenance of chromosomes 3): enables, IDA PMID:28636939
- Zbtb7b (zinc finger and BTB domain containing 7B): enables, IDA (has input Col1a1) PMID:8702912; IDA (has input Col1a2) PMID:8702912
- Scx (scleraxis scleraxis bHLH transcription factor): enables, IDA (has input Col1a1) PMID:17430895
- Xbp1 (X-box binding protein 1): enables, ISS; ISO
- Pax2 (paired box 2): enables, IDA PMID:17785448; ISO
- Tfdp1 (transcription factor Dp 1): enables, IDA (has input Dhfr) PMID:15448153
- Rad21 (RAD21 cohesin complex component): enables, IDA PMID:28636939
- Mef2c (myocyte enhancer factor 2C): enables, IDA (has input Srpk3) PMID:16140986; IDA (has input Trim72) PMID:20399744
- Tug1 (taurine upregulated gene 1): enables, IDA (has input Ppargc1a) PMID:27760051
- Otx2 (orthodenticle homeobox 2): enables, TAS (part of DNA-binding transcription factor activity) PMID:26494787
- Tbx19 (T-box 19): enables, IDA PMID:23070814
- Zfp516 (zinc finger protein 516): enables, IDA PMID:25578880
- Irf4 (interferon regulatory factor 4): enables, IMP (occurs in myeloid dendritic cell; has input Aldh1a2) PMID:30413670; IEA
- Lhx1 (LIM homeobox protein 1): enables, IDA (part of DNA-binding transcription factor activity; occurs in epiblast) PMID:26494787
- Sox11 (SRY (sex determining region Y)-box 11): enables, IDA PMID:19808959; IDA PMID:21527504
- Gata4 (GATA binding protein 4): enables, ISO; IEA
- Gata1 (GATA binding protein 1): enables, IDA PMID:20855530
- Tcf3 (transcription factor 3): enables, IDA (has input Srpk3) PMID:16140986
- Mtf1 (metal response element binding transcription factor 1): enables, IDA (has input Slc30a1) PMID:10931824; IDA (has input Slc30a1) PMID:10952993; IDA (occurs in macrophage; has input Ak4) PMID:16886906; IDA (has input Gclc) PMID:9582278; 2 more
- Irf7 (interferon regulatory factor 7): enables, IDA PMID:27129230; IEA
- Myt1 (myelin transcription factor 1): enables, IDA (has input Opalin) PMID:17442045
- Cdiptos (CDIP transferase, opposite strand): enables, IDA (has input Yap1) PMID:35122073
- Nr1d2 (nuclear receptor subfamily 1, group D, member 2): enables, IDA PMID:19682428; IDA PMID:23221024
- Srf (serum response factor): enables, IEA
- Hey2 (hairy/enhancer-of-split related with YRPW motif 2): enables, IDA PMID:18239137
- Zfp42 (zinc finger protein 42): enables, IEA
- Cxxc1 (CXXC finger protein 1): enables, ISO; IEA
- Gata3 (GATA binding protein 3): enables, IDA PMID:19666510; IDA PMID:20855530; ISS; IEA; 1 more
- Zfp704 (zinc finger protein 704): enables, IDA PMID:17693064
- Spi1 (Spi-1 proto-oncogene): enables, IDA (has input Itgax; occurs in myeloid dendritic cell) PMID:28338898; IMP (happens during pro-T cell differentiation) PMID:30171019; IDA (has input UniProtKB:P01584; occurs in monocyte) PMID:30355733; IMP (occurs in myeloid dendritic cell; has input Aldh1a2) PMID:30413670; 4 more
- Myog (myogenin): enables, IDA (has input Trim72) PMID:20399744
- Hoxa13 (homeobox A13): enables, IDA PMID:27706137
- Zfp395 (zinc finger protein 395): enables, IDA PMID:17693064; IEA; ISO
- Nfkb1 (nuclear factor of kappa light polypeptide gene enhancer in B cells 1, p105): enables, IDA PMID:24948478
- Foxn4 (forkhead box N4): enables, IDA PMID:22323600; IBA; IEA; ISO
- Sox9 (SRY (sex determining region Y)-box 9): enables, IDA PMID:10805756; IDA PMID:17525254; IDA PMID:22500632; ISO; 1 more
- Tfap2a (transcription factor AP-2, alpha): enables, IDA (has input Dmd) PMID:19943855
- Arnt (aryl hydrocarbon receptor nuclear translocator): enables, IEA; ISO PMID:23275542
- Dmrt1 (doublesex and mab-3 related transcription factor 1): enables, IDA PMID:20616082; IDA PMID:20951351
- Runx2 (runt related transcription factor 2): enables, IMP (has input Laptm5) PMID:31545469
- Ahr (aryl-hydrocarbon receptor): enables, ISO PMID:23275542
- Smad3 (SMAD family member 3): enables, ISS; IEA; ISO
- Sox8 (SRY (sex determining region Y)-box 8): enables, IDA (has input Amh) PMID:12732652; IDA (has input Mbp) PMID:15102707
- Zfp322a (zinc finger protein 322A): enables, IDA PMID:24550733
- Yy2 (Yy2 transcription factor): enables, IDA PMID:16260628; IEA; ISO
- Rsl1 (regulator of sex limited protein 1): enables, IDA PMID:22801370
- Epas1 (endothelial PAS domain protein 1): enables, IDA (has input Kdr) PMID:12464608
- Ctcf (CCCTC-binding factor): enables, IDA PMID:28636939
- Nfatc3 (nuclear factor of activated T cells, cytoplasmic, calcineurin dependent 3): enables, IDA (has input Il2) PMID:9017603; IDA (has input Il4) PMID:9017603
- Mixl1 (Mix paired-like homeobox): enables, IDA PMID:22265737
- Sp1 (trans-acting transcription factor 1): enables, IDA (has input Tert) PMID:15511642; IDA (has input Dmd) PMID:19943855; IDA PMID:9705320
- Myc (Myc proto-oncogene, bHLH transcription factor): enables, IDA (has input Tert) PMID:15511642
- Msx1 (msh homeobox 1): enables, IDA PMID:27741242
- Sall1 (spalt like transcription factor 1): enables, IDA PMID:21062744
- Hoxd13 (homeobox D13): enables, IDA PMID:27706137
- Lef1 (lymphoid enhancer binding factor 1): enables, IDA (has input Dll1) PMID:15545629
- Ell3 (elongation factor RNA polymerase II-like 3): enables, IDA PMID:23273992; IBA
- Hmgb2 (high mobility group box 2): enables, IDA PMID:23495099
- Tiparp (TCDD-inducible poly(ADP-ribose) polymerase): enables, IEA; ISO PMID:23275542

Genes annotated directly: enables, IBA (7):
Foxn2 Isl1 Ell Ell2 Jmjd8 Isl2 Foxn3

Genes annotated directly: enables, IEA; ISO (13):
- Trp53 (transformation related protein 53)
- Atf2 (activating transcription factor 2)
- E2f1 (E2F transcription factor 1)
- Tfap2b (transcription factor AP-2 beta)
- E2f2 (E2F transcription factor 2)
- E2f8 (E2F transcription factor 8)
- Uhrf1 (ubiquitin-like, containing PHD and RING finger domains, 1)
- E2f7 (E2F transcription factor 7)
- Hif1a (hypoxia inducible factor 1, alpha subunit)
- Yy1 (YY1 transcription factor)
- Tfcp2 (transcription factor CP2)
- E2f3 (E2F transcription factor 3)
- Twist1 (twist basic helix-loop-helix transcription factor 1)

Genes annotated directly: enables, ISO (9):
Ep300 Gata6 Hey1 Hmga1 Hnf4a Hnrnpk Nfic Sox5 Sox6

Complexes and other annotated entities (2):
- MSL histone acetyltransferase complex: enables, IPI PMID:24842875
- PCAF-containing ATAC complex: enables, ISS
